germinal center formation (GO:0002467)
Mus musculus, miEAA, GO Annotations indirect mature

microRNAs (34):
mmu-miR-327, mmu-miR-27b-3p, mmu-miR-205-5p, mmu-miR-93-5p, mmu-miR-106b-5p, mmu-miR-9-5p, mmu-miR-466k, mmu-miR-34c-5p, mmu-miR-466d-5p, mmu-miR-17-5p, mmu-miR-669m-5p, mmu-miR-106a-5p, mmu-miR-466l-5p, mmu-miR-124-3p, mmu-miR-26a-5p, mmu-miR-20a-5p, mmu-miR-5108, mmu-miR-764-5p, mmu-miR-466j, mmu-miR-712-5p, mmu-miR-34b-5p, mmu-miR-3084-3p, mmu-miR-466m-5p, mmu-miR-495-3p, mmu-miR-20b-5p,
mmu-miR-466n-5p, mmu-miR-466i-5p, mmu-miR-24-3p, mmu-miR-34a-5p, mmu-miR-466h-5p, mmu-miR-127-3p, mmu-miR-1192, mmu-miR-5101, mmu-miR-223-3p
